# genetic hypertension

Organism: Homo sapiens
Source: DisGeNET, all sources
Class: Disease or Syndrome

Score below 0.1, mostly text-mined (34):
AGT ACE CHGA REN WNK4 HSD11B2 RNU1-4 WNK1 ADRA1A ADRA2B ADRB2 APOE BRS3 CD36 EDN1 EDNRA GNB3 GPR42 LPL PDE3A PLA2G1B PLA2G2A PPP3R1 PTH PTHLH
SSTR4 PLA2G6 CUL3 LPAR2 ADIPOQ CXCR6 CHEK2 ACKR3 MIR22

UMLS: C0598428
